Pathway: Cholesteryl Ester Storage Disease
Species: Mus musculus
Database: SMPDB, Enrichment Map gene sets
Identifier: SMP0000508
Note: members projected from human orthologs

Genes (21):
- Acat2 (acetyl-Coenzyme A acetyltransferase 2)
- Cyp51 (cytochrome P450, family 51)
- Dhcr24 (24-dehydrocholesterol reductase)
- Ebp (EBP cholestenol delta-isomerase)
- Fdft1 (farnesyl diphosphate farnesyl transferase 1)
- Fdps (farnesyl diphosphate synthetase)
- Ggps1 (geranylgeranyl diphosphate synthase 1)
- Hmgcr (3-hydroxy-3-methylglutaryl-Coenzyme A reductase)
- Hsd17b7 (hydroxysteroid (17-beta) dehydrogenase 7)
- Idi1 (isopentenyl-diphosphate delta isomerase)
- Lipa (lipase A, lysosomal acid type)
- Lss (lanosterol synthase)
- Msmo1 (methylsterol monoxygenase 1)
- Mvd (mevalonate (diphospho) decarboxylase)
- Mvk (mevalonate kinase)
- Nsdhl (NAD(P) dependent steroid dehydrogenase-like)
- Pmvk (phosphomevalonate kinase)
- Sc5d (sterol-C5-desaturase)
- Soat1 (sterol O-acyltransferase 1)
- Sqle (squalene epoxidase)
- Tm7sf2 (transmembrane 7 superfamily member 2)
